microRNA set: oligosaccharide binding
Species: Mus musculus
Database: miEAA, miRPathDB GO Molecular function mature

microRNAs (3):
- mmu-miR-501-5p
- mmu-miR-27a-5p
- mmu-miR-675-3p
